negative regulation of protein localization to plasma membrane (GO:1903077)
Rattus norvegicus, miEAA, GO Annotations indirect mature

microRNAs (1):
- rno-miR-98-5p
